Organism: Homo sapiens
Source: GTRD 20.06 (part 2 of 6)
Method: at least one ChIP-seq meta-cluster of the factor in the promoter, -1000 to +100 bp from the transcription start site

Bound genes, continued:
CCS, CCSAP, CCSER1, CCSER2, CCT2, CCT3, CCT4, CCT5, CCT6A, CCT6B, CCT6P1, CCT6P3, CCT7, CCT7P2, CCT8, CCZ1B, CCZ1P1, CD101-AS1, CD109, CD151, CD163L1, CD164, CD22, CD274, CD276,
CD2AP, CD2BP2, CD300C, CD300LD, CD300LG, CD320, CD34, CD3D, CD40, CD44, CD44-DT, CD46, CD47, CD53, CD55, CD59, CD63, CD63-AS1, CD68, CD70, CD72, CD74, CD81, CD81-AS1, CD82,
CD83, CD86, CD8A, CD9, CD96, CD99, CD99L2, CDADC1, CDAN1, CDC123, CDC14A, CDC14B, CDC16, CDC20B, CDC23, CDC25A, CDC25B, CDC25C, CDC26, CDC27, CDC34, CDC37, CDC37L1, CDC37L1-DT, CDC40,
CDC42, CDC42BPB, CDC42BPG, CDC42EP1, CDC42EP2, CDC42EP3, CDC42EP4, CDC42SE1, CDC42SE2, CDC45, CDC50A, CDC5L, CDC6, CDC7, CDC73, CDCA2, CDCA3, CDCA4, CDCA5, CDCA7, CDCA7L, CDCA8, CDH11, CDH13, CDH13-AS2,
CDH15, CDH17, CDH18, CDH19, CDH2, CDH2-AS1, CDH24, CDH26, CDH4, CDH7, CDH8, CDHR2, CDHR3, CDHR4, CDIN1, CDIP1, CDIPT, CDIPTOSP, CDK10, CDK11A, CDK11B, CDK12, CDK13, CDK14, CDK15,
CDK16, CDK17, CDK18, CDK19, CDK2, CDK20, CDK2AP1, CDK2AP2, CDK4, CDK5, CDK5R2, CDK5RAP1, CDK5RAP2, CDK5RAP3, CDK6, CDK6-AS1, CDK7, CDK9, CDKAL1, CDKL3, CDKL4, CDKL5, CDKN1A, CDKN1C, CDKN2A,
CDKN2AIP, CDKN2C, CDKN2D, CDKN3, CDNF, CDON, CDR2, CDR2-DT, CDRT4, CDRT8, CDS1, CDS2, CDT1, CDV3, CDYL, CDYL-AS1, CEACAM1, CEACAM16-AS1, CEACAM19, CEACAM7, CEBPA, CEBPA-DT, CEBPB, CEBPB-AS1, CEBPG,
CEBPZ, CELF1, CELF2, CELF3, CELF6, CELSR1, CELSR2, CELSR3, CEMIP2, CEMP1, CENATAC, CENPA, CENPB, CENPC, CENPE, CENPF, CENPH, CENPI, CENPL, CENPM, CENPN, CENPO, CENPP, CENPQ, CENPS,
CENPS-CORT, CENPT, CENPU, CENPW, CENPX, CEP104, CEP112, CEP120, CEP128, CEP131, CEP135, CEP15, CEP152, CEP162, CEP164, CEP164P1, CEP170, CEP192, CEP192P1, CEP20, CEP250, CEP290, CEP295, CEP350, CEP43,
CEP55, CEP57, CEP63, CEP68, CEP70, CEP76, CEP78, CEP83, CEP83-DT, CEP85, CEP85L, CEP89, CEP95, CEP97, CEPT1, CERCAM, CERK, CERS2, CERS5, CERS6, CERS6-AS1, CERT1, CES1, CES2, CES4A,
CETN2, CETN3, CETN3-AS1, CFAP100, CFAP119, CFAP126, CFAP144, CFAP184, CFAP20, CFAP206, CFAP20DC, CFAP210, CFAP221, CFAP251, CFAP263, CFAP276, CFAP298, CFAP298-TCP10L, CFAP300, CFAP36, CFAP410, CFAP418, CFAP44, CFAP46, CFAP52,
CFAP53, CFAP54, CFAP58, CFAP58-DT, CFAP61, CFAP65, CFAP65-AS1, CFAP68, CFAP69, CFAP70, CFAP73, CFAP74, CFAP96, CFAP97, CFB, CFDP1, CFH, CFI, CFL1, CFL1P1, CFL2, CFLAR, CFLAR-AS1, CGB1, CGGBP1,
CGN, CGRRF1, CH25H, CHAC2, CHAF1A, CHAF1B, CHAMP1, CHCHD1, CHCHD2, CHCHD3, CHCHD5, CHCHD7, CHCT1, CHD1, CHD1L, CHD2, CHD3, CHD4, CHD6, CHD7, CHD8, CHD9, CHDH, CHEK1, CHEK2,
CHERP, CHFR, CHI3L2, CHIC1, CHIC2, CHID1, CHILL1, CHIT1, CHKA, CHKB, CHKB-CPT1B, CHKB-DT, CHLSN, CHML, CHMP1A, CHMP1B, CHMP2A, CHMP2B, CHMP3, CHMP4A, CHMP4B, CHMP4C, CHMP5, CHMP6, CHMP7,
CHN1, CHN2, CHP1, CHPF, CHPT1, CHRAC1, CHRD, CHRM4, CHRNA1, CHRNA2, CHRNA6, CHRNA7, CHRNB1, CHRNB4, CHRNE, CHROMR, CHST11, CHST12, CHST14, CHST15, CHST6, CHST7, CHSY1, CHSY3, CHTF18,
CHTOP, CHUK, CIAO1, CIAO2A, CIAO2B, CIAO3, CIAPIN1, CIB1, CIB4, CIC, CIDEC, CIDECP1, CIITA, CILK1, CIMAP1C, CIMAP1D, CIMAP3, CIMIP2C, CIMIP5, CIMIP6, CIMIP7, CINP, CIP2A, CIPC, CIRBP,
CIRSR, CISD2, CISH, CIT, CITED1, CITED2, CITED4, CIZ1, CKAP2L, CKAP5, CKLF, CKLF-CMTM1, CKMT2, CKMT2-AS1, CKS1B, CKS2, CLASP1, CLASP2, CLBA1, CLCC1, CLCF1, CLCN2, CLCN3, CLCN4, CLCN5,
CLCN6, CLCN7, CLDN10, CLDN12, CLDN14, CLDN14-AS1, CLDN2, CLDN24, CLDN4, CLDN5, CLDN6, CLDN7, CLDND1, CLDND1-AS1, CLEC16A, CLEC2B, CLEC2D, CLEC9A, CLHC1, CLIC1, CLIC2, CLIC3, CLIC4, CLIC5, CLINT1,
CLIP1, CLIP2, CLIP4, CLK1, CLK2, CLK3, CLK4, CLMB, CLMP, CLN3, CLN5, CLN6, CLN8, CLN8-AS1, CLNK, CLNS1A, CLOCK, CLP1, CLPB, CLPP, CLPTM1, CLPTM1L, CLPX, CLSPN, CLSTN1,
CLSTN3, CLTA, CLTB, CLTC, CLTCL1, CLTRN, CLU, CLUH, CLUL1, CLVS1, CMAHP, CMAS, CMC1, CMC2, CMC4, CMIP, CMKLR2, CMTM3, CMTM4, CMTM7, CMTR1, CMTR2, CNBD2, CNBP, CNDP2,
CNEP1R1, CNGA1, CNGA3, CNGA4, CNGB1, CNIH1, CNIH2, CNIH3, CNIH4, CNKSR3, CNN1, CNN2, CNN3, CNNM2, CNNM4, CNOT1, CNOT10, CNOT11, CNOT12, CNOT2, CNOT3, CNOT4, CNOT6L, CNOT8, CNOT9,
CNP, CNPPD1, CNPY2, CNPY3, CNPY4, CNR2, CNRIP1, CNST, CNTD1, CNTF, CNTLN, CNTN1, CNTN4, CNTNAP1, CNTNAP2, CNTRL, CNTROB, COA1, COA3, COA5, COA6, COA6-AS1, COA7, COA8, COASY,
COBLL1, COCH, COG2, COG3, COG4, COG5, COG7, COG8, COIL, COL10A1, COL11A1, COL12A1, COL13A1, COL14A1, COL15A1, COL16A1, COL1A1, COL1A2, COL21A1, COL27A1, COL4A5, COL4A6, COL5A2, COL6A1, COL6A4P1,
COL7A1, COL8A1, COL9A2, COL9A3, COLGALT1, COMMD1, COMMD10, COMMD2, COMMD3, COMMD3-BMI1, COMMD4, COMMD5, COMMD6, COMMD7, COMMD8, COMMD9, COMT, COMTD1, COP1, COPA, COPB1, COPB2, COPB2-DT, COPE, COPRS,
COPS2, COPS4, COPS5, COPS6, COPS7A, COPS7B, COPS8, COPS8-DT, COPS9, COPZ1, COQ10A, COQ10B, COQ2, COQ3, COQ4, COQ5, COQ6, COQ7, COQ7-DT, COQ8A, COQ8B, COQ9, CORIN-AS1, CORO1A, CORO1C,
CORO2A, CORO6, CORO7, CORO7-PAM16, COSMOC, COTL1, COX10, COX10-DT, COX11, COX14, COX15, COX16, COX17, COX18, COX19, COX20, COX4I1, COX5A, COX5B, COX6A1, COX6B1, COX6B1P6, COX6B2, COX6CP5, COX7A2,
COX7A2L, COX7C, COX8A, COXFA4, COXFA4L2, COXFA4L3, CP, CPA3, CPA4, CPA6, CPAMD8, CPAP, CPB2-AS1, CPD, CPE, CPEB1, CPEB1-AS1, CPEB2-DT, CPEB3, CPEB4, CPED1, CPLANE1, CPLANE2, CPLX2, CPM,
CPNE1, CPNE2, CPNE3, CPNE4, CPOX, CPPED1, CPQ, CPS1, CPSF1, CPSF2, CPSF3, CPSF4, CPSF4L, CPSF6, CPT1A, CPT1C, CPT2, CPVL, CPVL-AS2, CRACD, CRACDL, CRACR2A, CRADD, CRAMP1, CRAT,
CRB3, CRBN, CRCP, CREB1, CREB3, CREB3L1, CREB3L2, CREB3L2-AS1, CREB3L3, CREB3L4, CREB5, CREBBP, CREBL2, CREBRF, CREBZF, CREG1, CREG2, CRELD1, CRELD2, CREM, CRHR1, CRIM1, CRIM1-DT, CRIP2, CRIPT,
CRISP3, CRISPLD1, CRISPLD2, CRK, CRKL, CRLF1, CRLF2, CRLF3, CRLS1, CRNKL1, CROCC, CROCCP2, CROT, CRPPA-AS1, CRTAP, CRTC2, CRTC3, CRTC3-AS1, CRY1, CRY2, CRYAB, CRYBA2, CRYBB2P1, CRYBG1, CRYBG3,
CRYGC, CRYGS, CRYM, CRYZ, CRYZL1, CRYZL2P-SEC16B, CS, CSAD, CSDE1, CSE1L, CSE1L-DT, CSF1R, CSF2, CSF2RA, CSF2RB, CSF3, CSF3R, CSGALNACT1, CSGALNACT1-AS1, CSGALNACT2, CSGALNACT2-DT, CSHL1, CSK, CSKMT, CSMD2,
CSNK1A1, CSNK1D, CSNK1E, CSNK1G1, CSNK1G2, CSNK1G3, CSNK2A1, CSNK2B, CSPP1, CSRNP1, CSRNP2, CSRNP3, CSRP1, CSRP1-AS1, CST2, CST3, CST6, CST7, CST9, CSTBP1, CSTF1, CSTF2, CSTF3, CSTF3-DT, CSTP2,
CSTPP1, CT62, CT69, CT70, CTBP1, CTBP2, CTC1, CTCF, CTDNEP1, CTDP1, CTDSP1, CTDSP2, CTDSPL, CTDSPL2, CTF1, CTH, CTHRC1, CTIF, CTNNA1, CTNNA3, CTNNAL1, CTNNB1, CTNNBIP1, CTNNBL1, CTNND1,
CTNND2, CTNS, CTPS1, CTPS2, CTR9, CTRB1, CTRL, CTSA, CTSB, CTSC, CTSD, CTSE, CTSF, CTSK, CTSL, CTSS, CTSV, CTTN, CTTNBP2, CTTNBP2NL, CTU1, CTU2, CUEDC1, CUEDC2, CUL1,
CUL2, CUL3, CUL4A, CUL4B, CUL5, CUL7, CUL9, CUTA, CUTALP, CUTC, CUX1, CUZD1, CWC25, CWC27, CWF19L1, CXADR, CXCL11, CXCL12, CXCL14, CXCL17, CXCL2, CXCL8, CXCR5, CXCR6, CXorf38,
CXorf58, CXorf65, CXXC1, CXXC5, CXXC5-AS1, CYB561, CYB561D1, CYB5A, CYB5B, CYB5D1, CYB5D2, CYB5R2, CYB5R3, CYB5R4, CYBA, CYBC1, CYBRD1, CYC1, CYCS, CYFIP1, CYFIP2, CYGB, CYLD, CYP19A1, CYP1A1,
CYP1B1-AS1, CYP1D1P, CYP20A1, CYP24A1, CYP27A1, CYP2E1, CYP2R1, CYP2S1, CYP2W1, CYP3A43, CYP46A1, CYP4F12, CYP4F2, CYP4F3, CYP4V2, CYP51A1, CYP51A1-AS1, CYP8B1, CYREN, CYRIA, CYRIB, CYSTM1, CYTH1, CYTH2, CYTH3,
CYTH4, CYTOR, CYYR1-AS1, CZIB, CZIB-DT, D2HGDH, DAAM1, DAB1, DAB2, DAB2IP, DACT1, DACT3, DACT3-AS1, DAD1, DAGLA, DAGLB, DALRD3, DANCR, DAND5, DAP, DAPK1, DAPK2, DAPK3, DAPP1, DARS1,
DARS1-AS1, DARS2, DAW1, DAXX, DAZAP1, DAZAP2, DBF4, DBI, DBIL5P, DBNDD1, DBNDD2, DBNL, DBP, DBX2, DCAF1, DCAF11, DCAF13, DCAF15, DCAF16, DCAF4, DCAF5, DCAF6, DCAF7, DCAF8, DCAF8-DT,
DCAKD, DCBLD1, DCBLD2, DCDC1, DCK, DCLK1, DCLK2, DCLRE1B, DCLRE1C, DCN, DCP1A, DCP1B, DCP2, DCPH1, DCST2, DCTN1, DCTN3, DCTN4, DCTN5, DCTPP1, DCUN1D2, DCUN1D3, DCUN1D4, DCUN1D5, DCXR,
DCXR-DT, DDA1, DDAH1, DDAH2, DDB1, DDB2, DDC, DDC-AS1, DDI2, DDIAS, DDIT3, DDIT4, DDIT4-AS1, DDN, DDO, DDOST, DDR1, DDR2, DDRGK1, DDX1, DDX10, DDX11, DDX11-AS1, DDX11L10, DDX17,
DDX18, DDX18P1, DDX19A, DDX19A-DT, DDX19B, DDX23, DDX24, DDX27, DDX39A, DDX39B, DDX39BP2, DDX3X, DDX3Y, DDX41, DDX42, DDX46, DDX47, DDX49, DDX5, DDX50, DDX51, DDX52, DDX54, DDX55, DDX56,
DDX59, DDX6, DDX60, DDX60L, DEAF1, DECR2, DEDD, DEDD2, DEF6, DEF8, DEFB124, DEFB135, DEGS1, DEGS2, DEK, DELE1, DELEC1, DENND10, DENND1A, DENND1B, DENND1C, DENND2B, DENND3, DENND3-AS1, DENND4A,
DENND4B, DENND5A, DENND5B, DENND5B-AS1, DENND6A, DENND6A-DT, DENR, DEPDC1, DEPDC1B, DEPDC4, DEPDC5, DEPDC7, DEPP1, DEPTOR, DERL1, DERL2, DERL3, DESI1, DESI2, DET1, DEXI, DFFA, DFFB, DGAT1, DGAT2,
DGAT2L6, DGCR2, DGCR6L, DGCR8, DGKA, DGKB, DGKD, DGKE, DGKG, DGKH, DGKI, DGKQ, DGKZ, DGLUCY, DGUOK, DHCR24, DHCR7, DHCR7-DT, DHDDS, DHFR, DHFR2, DHH-AS1, DHODH, DHPS, DHRS1,
DHRS12, DHRS13, DHRS2, DHRS3, DHRS4, DHRS4-AS1, DHRS4L1, DHRS7, DHRS9, DHTKD1, DHX15, DHX16, DHX29, DHX30, DHX32, DHX33, DHX34, DHX35, DHX36, DHX40, DHX58, DHX8, DIABLO, DIAPH1, DIAPH1-AS1,
DIAPH2-AS1, DIAPH3, DICER1, DICER1-AS1, DIDO1, DIMT1P1, DIO1, DIO2, DIP2A, DIP2B, DIP2C, DIP2C-AS1, DIPK1B, DIPK2A, DIRAS2, DIRC3, DIS3L, DIS3L2, DISC1, DISP2, DIXDC1, DKC1, DKFZP434A062, DKK1, DKK2,
DKK2-AS2, DKK3, DKK4, DKKL1, DLAT, DLC1, DLEC1, DLEU2, DLG2, DLG3, DLG4, DLG5, DLGAP1, DLGAP1-AS6, DLGAP2, DLGAP4, DLGAP4-AS1, DLGAP5, DLL1, DLST, DLX1, DLX2, DLX2-DT, DLX4, DMAC1,
DMAC2, DMAC2L, DMAP1, DMD, DMGDH, DMKN, DMPK, DMRT2, DMTF1, DMTF1-AS1, DMWD, DNA2, DNAAF1, DNAAF10, DNAAF11, DNAAF19, DNAAF2, DNAAF3, DNAAF3-AS1, DNAAF4, DNAAF4-CCPG1, DNAAF5, DNAAF8, DNAH11, DNAH12,
DNAH14, DNAH17, DNAH2, DNAH5, DNAH6, DNAH7, DNAH8, DNAH9, DNAI1, DNAI3, DNAI4, DNAI7, DNAJA1, DNAJA3, DNAJA4, DNAJB1, DNAJB11, DNAJB12, DNAJB2, DNAJB4, DNAJB5, DNAJB5-DT, DNAJB6, DNAJB9, DNAJC1,
DNAJC10, DNAJC11, DNAJC13, DNAJC14, DNAJC15, DNAJC16, DNAJC17, DNAJC18, DNAJC19, DNAJC2, DNAJC24, DNAJC25, DNAJC25-GNG10, DNAJC27, DNAJC27-AS1, DNAJC3, DNAJC3-DT, DNAJC30, DNAJC4, DNAJC5, DNAJC6, DNAJC7, DNAJC8, DNAJC9-AS1, DNAL1,
DNAL4, DNASE1, DNASE1L1, DNASE1L2, DNASE1L3, DNASE2, DNER, DNHD1, DNLZ, DNM1, DNM2, DNM3, DNMBP, DNMT1, DNMT3A, DNMT3B, DNPEP, DNPEP-AS1, DNPH1, DNTTIP1, DNTTIP2, DOC2A, DOCK1, DOCK10, DOCK11,
DOCK2, DOCK4, DOCK6, DOCK7, DOCK7-DT, DOCK8, DOCK9, DOHH, DOK1, DOK4, DOK7, DOLK, DOLPP1, DONSON, DOP1A, DOP1B, DOT1L, DPAGT1, DPCD, DPEP1, DPF1, DPF2, DPF3, DPH1, DPH2,
DPH3, DPH5, DPH5-DT, DPH6, DPH6-DT, DPH7, DPM1, DPM2, DPP3, DPP4, DPP7, DPP8, DPP9, DPY19L1, DPY19L2, DPY19L2P1, DPY19L4, DPY30, DPYD, DPYSL2, DPYSL3, DR1, DRAM1, DRAM1-AS1, DRAM2,
DRAP1, DRC10, DRC3, DRC4, DRC8, DRC9, DRD2, DRD4, DRG1, DRG2, DRICH1, DROSHA, DRP2, DSC2, DSCAM-AS1, DSCAM-IT1, DSCAML1, DSCC1, DSCR9, DSE, DSEL, DSG1-AS1, DSG2, DSN1, DSP,
DSP-AS1, DST, DSTN, DSTYK, DTD1, DTD2, DTL, DTNA, DTNA-AS1, DTNB, DTNBP1, DTWD1, DTWD2, DTX2, DTX3L, DTX4, DTYMK, DUBR, DUS1L, DUS2, DUS3L, DUS4L, DUSP1, DUSP10, DUSP11,
DUSP12, DUSP14, DUSP16, DUSP18, DUSP19, DUSP2, DUSP22, DUSP23, DUSP26, DUSP28, DUSP3, DUSP4, DUSP5, DUSP6, DUSP7, DUSP8, DUSP9, DVL2, DXO, DYM, DYNC1I1, DYNC1I2, DYNC1LI2, DYNC1LI2-DT, DYNC2I1,
DYNC2I2, DYNC2LI1, DYNLL1, DYNLRB1, DYNLRB2, DYNLT1, DYNLT2, DYNLT3, DYNLT4, DYRK1A, DYRK3, DYSF, DZIP1, DZIP1L, DZIP3, E2F1, E2F3, E2F4, E2F5, E2F6, E2F7, E2F8, E4F1, EAF1, EAF2,
EAPP, EARS2, EBF1, EBF2, EBF3, EBF4, EBI3, EBLN3P, EBP, ECD, ECE1, ECE2, ECEL1P2, ECH1, ECHDC1, ECHDC2, ECI1, ECI2, ECI2-DT, ECM1, ECM2, ECPAS, ECSIT, ECT2, EDA2R,
EDC3, EDC4, EDDM13, EDEM1, EDEM3, EDF1, EDN1, EDN3, EDRF1, EDRF1-DT, EEA1, EED, EEF1A1, EEF1A1P14, EEF1A1P23, EEF1A1P45, EEF1A2, EEF1AKMT1, EEF1AKMT2, EEF1AKMT3, EEF1B2, EEF1D, EEF1E1, EEF1G, EEF1GP3,
EEF2, EEF2K, EEF2KMT, EEFSEC, EEIG1, EEIG2, EEPD1, EFCAB11, EFCAB12, EFCAB13, EFCAB14, EFCAB14-AS1, EFCAB5, EFCAB7, EFEMP2, EFHB, EFHC1, EFHD1, EFHD2, EFL1, EFNA1, EFNA3, EFNA5, EFNB2, EFR3A,
EFR3B, EFTUD2, EGF, EGFL8, EGFLAM, EGFLAM-AS1, EGFLAM-AS2, EGFLAM-AS4, EGFLAM-AS5, EGFR, EGLN2, EGLN3, EGOT, EGR1, EGR2, EGR3, EGR4, EHBP1, EHBP1-AS1, EHBP1L1, EHD1, EHD2, EHD3, EHD4, EHF,
EHHADH, EHMT1, EHMT2, EI24, EID2, EIF1, EIF1AD, EIF1AX, EIF1AX-AS1, EIF1AY, EIF1B, EIF1P5, EIF2A, EIF2AK1, EIF2AK3, EIF2AK3-DT, EIF2AK4, EIF2B1, EIF2B2, EIF2B3, EIF2B4, EIF2B5, EIF2D, EIF2S1, EIF2S2,
EIF2S3, EIF3A, EIF3B, EIF3D, EIF3E, EIF3F, EIF3G, EIF3H, EIF3I, EIF3J, EIF3J-DT, EIF3K, EIF3L, EIF3M, EIF4A1, EIF4A2, EIF4A3, EIF4B, EIF4BP4, EIF4E, EIF4E1B, EIF4E2, EIF4E2P1, EIF4E3, EIF4EBP2,
EIF4EBP3, EIF4ENIF1, EIF4G1, EIF4G2, EIF4G3, EIF4H, EIF5, EIF5A, EIF5A2, EIF5B, EIF6, EIPR1, ELAC1, ELAC2, ELANE, ELAPOR1, ELAPOR2, ELAVL1, ELAVL2, ELF1, ELF2, ELF3, ELF4, ELFN1-AS1, ELFN2,
ELK1, ELK3, ELK4, ELL, ELL2, ELL3, ELMO1, ELMO2, ELMOD2, ELMOD3, ELN-AS1, ELOA, ELOA-AS1, ELOB, ELOC, ELOF1, ELOVL1, ELOVL2, ELOVL2-AS1, ELOVL5, ELOVL6, ELOVL7, ELP1, ELP2, ELP3,
ELP4, ELP5, EMB, EMC1, EMC1-AS1, EMC10, EMC2, EMC3, EMC4, EMC6, EMC7, EMC8, EMC9, EMD, EME1, EMG1, EMG1-1, EMID1, EMILIN1, EMILIN2, EML1, EML2, EML2-AS1, EML4, EML6,
EMP1, EMP2, EMP3, EMSY, EMSY-DT, EMX2, EMX2OS, ENAH, ENC1, ENDOD1, ENDOU, ENDOV, ENGASE, ENKD1, ENKUR, ENO1, ENO1-AS1, ENO2, ENO3, ENO4, ENOPH1, ENOSF1, ENOX1, ENPP1, ENPP2,
ENPP3, ENPP4, ENSA, ENSG00000004866, ENSG00000063587, ENSG00000064489, ENSG00000100101, ENSG00000105793, ENSG00000105889, ENSG00000105988, ENSG00000106540, ENSG00000111671, ENSG00000111780, ENSG00000111850, ENSG00000115239, ENSG00000116957, ENSG00000119812, ENSG00000120341, ENSG00000120709, ENSG00000124224, ENSG00000124593, ENSG00000128438, ENSG00000130703, ENSG00000131982, ENSG00000133961,
ENSG00000137843, ENSG00000139323, ENSG00000140650, ENSG00000141979, ENSG00000144455, ENSG00000144785, ENSG00000145391, ENSG00000146147, ENSG00000148362, ENSG00000149557, ENSG00000150526, ENSG00000151067, ENSG00000151327, ENSG00000152926, ENSG00000156273, ENSG00000158169, ENSG00000158747, ENSG00000159216, ENSG00000159239, ENSG00000159712, ENSG00000163156, ENSG00000163602, ENSG00000164053, ENSG00000164393, ENSG00000165121,
ENSG00000166104, ENSG00000166272, ENSG00000166848, ENSG00000167774, ENSG00000167807, ENSG00000168852, ENSG00000169093, ENSG00000170647, ENSG00000170919, ENSG00000171570, ENSG00000172014, ENSG00000173366, ENSG00000174840, ENSG00000175170, ENSG00000175779, ENSG00000176124, ENSG00000176510, ENSG00000176654, ENSG00000176700, ENSG00000177337, ENSG00000177738, ENSG00000177822, ENSG00000178458, ENSG00000178636, ENSG00000179038,
ENSG00000179342, ENSG00000179362, ENSG00000180071, ENSG00000180385, ENSG00000180867, ENSG00000181135, ENSG00000181222, ENSG00000181355, ENSG00000181511, ENSG00000182057, ENSG00000182621, ENSG00000182912, ENSG00000183514, ENSG00000184220, ENSG00000184414, ENSG00000184906, ENSG00000186184, ENSG00000186301, ENSG00000186369, ENSG00000186448, ENSG00000186854, ENSG00000186940, ENSG00000187534, ENSG00000188002, ENSG00000188185,
ENSG00000188223, ENSG00000188459, ENSG00000188477, ENSG00000196085, ENSG00000196096, ENSG00000196295, ENSG00000196605, ENSG00000196741, ENSG00000196826, ENSG00000196951, ENSG00000197099, ENSG00000197182, ENSG00000197912, ENSG00000197943, ENSG00000198106, ENSG00000198211, ENSG00000198948, ENSG00000200084, ENSG00000200895, ENSG00000201581, ENSG00000201912, ENSG00000202360, ENSG00000203363, ENSG00000203546, ENSG00000203706,
ENSG00000203709, ENSG00000203761, ENSG00000203804, ENSG00000204055, ENSG00000204060, ENSG00000204365, ENSG00000204685, ENSG00000204709, ENSG00000204860, ENSG00000205105, ENSG00000205464, ENSG00000205488, ENSG00000205534, ENSG00000205579, ENSG00000205622, ENSG00000205682, ENSG00000205754, ENSG00000205794, ENSG00000206120, ENSG00000206145, ENSG00000206417, ENSG00000206828, ENSG00000212127, ENSG00000213025, ENSG00000213026,
ENSG00000213032, ENSG00000213060, ENSG00000213148, ENSG00000213149, ENSG00000213160, ENSG00000213172, ENSG00000213204, ENSG00000213228, ENSG00000213297, ENSG00000213486, ENSG00000213761, ENSG00000213786, ENSG00000213871, ENSG00000213888, ENSG00000213904, ENSG00000213946, ENSG00000214106, ENSG00000214111, ENSG00000214121, ENSG00000214145, ENSG00000214161, ENSG00000214189, ENSG00000214265, ENSG00000214289, ENSG00000214439,
ENSG00000214460, ENSG00000214533, ENSG00000214646, ENSG00000214796, ENSG00000214853, ENSG00000214900, ENSG00000215023, ENSG00000215067, ENSG00000215110, ENSG00000215154, ENSG00000215237, ENSG00000215286, ENSG00000215296, ENSG00000215367, ENSG00000215440, ENSG00000215447, ENSG00000215448, ENSG00000215464, ENSG00000215477, ENSG00000215483, ENSG00000215486, ENSG00000215492, ENSG00000215790, ENSG00000215838, ENSG00000215878,
ENSG00000215900, ENSG00000215905, ENSG00000216331, ENSG00000216378, ENSG00000216523, ENSG00000216621, ENSG00000216624, ENSG00000216775, ENSG00000217041, ENSG00000217078, ENSG00000217718, ENSG00000217801, ENSG00000217825, ENSG00000218180, ENSG00000218363, ENSG00000218483, ENSG00000218502, ENSG00000218586, ENSG00000218617, ENSG00000218996, ENSG00000219392, ENSG00000219491, ENSG00000219619, ENSG00000219669, ENSG00000219986,
ENSG00000219993, ENSG00000220204, ENSG00000220343, ENSG00000220347, ENSG00000220378, ENSG00000220412, ENSG00000220804, ENSG00000220871, ENSG00000221514, ENSG00000221562, ENSG00000222496, ENSG00000223398, ENSG00000223428, ENSG00000223473, ENSG00000223478, ENSG00000223485, ENSG00000223508, ENSG00000223546, ENSG00000223635, ENSG00000223650, ENSG00000223653, ENSG00000223657, ENSG00000223724, ENSG00000223725, ENSG00000223734,
ENSG00000223745, ENSG00000223768, ENSG00000223797, ENSG00000223799, ENSG00000223838, ENSG00000223841, ENSG00000223847, ENSG00000223866, ENSG00000223899, ENSG00000223928, ENSG00000223935, ENSG00000224031, ENSG00000224032, ENSG00000224043, ENSG00000224063, ENSG00000224086, ENSG00000224093, ENSG00000224128, ENSG00000224157, ENSG00000224208, ENSG00000224238, ENSG00000224251, ENSG00000224256, ENSG00000224260, ENSG00000224358,
ENSG00000224361, ENSG00000224367, ENSG00000224415, ENSG00000224436, ENSG00000224467, ENSG00000224505, ENSG00000224523, ENSG00000224563, ENSG00000224579, ENSG00000224614, ENSG00000224616, ENSG00000224647, ENSG00000224671, ENSG00000224711, ENSG00000224713, ENSG00000224727, ENSG00000224758, ENSG00000224764, ENSG00000224786, ENSG00000224887, ENSG00000224897, ENSG00000224916, ENSG00000224933, ENSG00000224988, ENSG00000225046,
ENSG00000225125, ENSG00000225138, ENSG00000225216, ENSG00000225226, ENSG00000225292, ENSG00000225297, ENSG00000225401, ENSG00000225506, ENSG00000225511, ENSG00000225513, ENSG00000225642, ENSG00000225675, ENSG00000225720, ENSG00000225727, ENSG00000225728, ENSG00000225746, ENSG00000225760, ENSG00000225806, ENSG00000225808, ENSG00000225813, ENSG00000225879, ENSG00000225880, ENSG00000225914, ENSG00000225935, ENSG00000225940,
ENSG00000225969, ENSG00000225979, ENSG00000225981, ENSG00000226048, ENSG00000226133, ENSG00000226193, ENSG00000226200, ENSG00000226213, ENSG00000226243, ENSG00000226314, ENSG00000226330, ENSG00000226386, ENSG00000226412, ENSG00000226419, ENSG00000226435, ENSG00000226440, ENSG00000226445, ENSG00000226472, ENSG00000226510, ENSG00000226519, ENSG00000226570, ENSG00000226580, ENSG00000226592, ENSG00000226604, ENSG00000226652,
ENSG00000226659, ENSG00000226747, ENSG00000226803, ENSG00000226819, ENSG00000226822, ENSG00000226853, ENSG00000226864, ENSG00000226912, ENSG00000227014, ENSG00000227028, ENSG00000227036, ENSG00000227038, ENSG00000227068, ENSG00000227078, ENSG00000227110, ENSG00000227160, ENSG00000227227, ENSG00000227236, ENSG00000227245, ENSG00000227248, ENSG00000227295, ENSG00000227436, ENSG00000227482, ENSG00000227492, ENSG00000227509,
ENSG00000227540, ENSG00000227543, ENSG00000227589, ENSG00000227634, ENSG00000227660, ENSG00000227666, ENSG00000227702, ENSG00000227722, ENSG00000227745, ENSG00000227775, ENSG00000227836, ENSG00000227910, ENSG00000227959, ENSG00000228002, ENSG00000228007, ENSG00000228015, ENSG00000228036, ENSG00000228043, ENSG00000228081, ENSG00000228111, ENSG00000228141, ENSG00000228169, ENSG00000228174, ENSG00000228175, ENSG00000228201,
ENSG00000228225, ENSG00000228236, ENSG00000228242, ENSG00000228265, ENSG00000228274, ENSG00000228288, ENSG00000228293, ENSG00000228323, ENSG00000228327, ENSG00000228328, ENSG00000228340, ENSG00000228350, ENSG00000228393, ENSG00000228404, ENSG00000228420, ENSG00000228430, ENSG00000228432, ENSG00000228437, ENSG00000228450, ENSG00000228459, ENSG00000228481, ENSG00000228512, ENSG00000228536, ENSG00000228572, ENSG00000228616,
ENSG00000228624, ENSG00000228667, ENSG00000228695, ENSG00000228700, ENSG00000228737, ENSG00000228750, ENSG00000228782, ENSG00000228816, ENSG00000228823, ENSG00000228839, ENSG00000228903, ENSG00000228917, ENSG00000228956, ENSG00000228999, ENSG00000229048, ENSG00000229068, ENSG00000229101, ENSG00000229143, ENSG00000229167, ENSG00000229291, ENSG00000229299, ENSG00000229324, ENSG00000229334, ENSG00000229345, ENSG00000229386,
ENSG00000229407, ENSG00000229473, ENSG00000229498, ENSG00000229534, ENSG00000229539, ENSG00000229559, ENSG00000229599, ENSG00000229647, ENSG00000229652, ENSG00000229666, ENSG00000229693, ENSG00000229694, ENSG00000229751, ENSG00000229766, ENSG00000229931, ENSG00000229938, ENSG00000229947, ENSG00000229970, ENSG00000229989, ENSG00000230021, ENSG00000230024, ENSG00000230067, ENSG00000230091, ENSG00000230098, ENSG00000230124,
ENSG00000230140, ENSG00000230165, ENSG00000230185, ENSG00000230201, ENSG00000230216, ENSG00000230309, ENSG00000230310, ENSG00000230313, ENSG00000230385, ENSG00000230428, ENSG00000230438, ENSG00000230457, ENSG00000230530, ENSG00000230546, ENSG00000230570, ENSG00000230612, ENSG00000230621, ENSG00000230630, ENSG00000230641, ENSG00000230647, ENSG00000230658, ENSG00000230695, ENSG00000230710, ENSG00000230731, ENSG00000230807,
ENSG00000230834, ENSG00000230866, ENSG00000230882, ENSG00000230918, ENSG00000230952, ENSG00000230956, ENSG00000230992, ENSG00000231113, ENSG00000231154, ENSG00000231170, ENSG00000231188, ENSG00000231294, ENSG00000231304, ENSG00000231345, ENSG00000231369, ENSG00000231471, ENSG00000231579, ENSG00000231584, ENSG00000231653, ENSG00000231665, ENSG00000231699, ENSG00000231703, ENSG00000231747, ENSG00000231840, ENSG00000231856,
ENSG00000231920, ENSG00000231937, ENSG00000231988, ENSG00000232022, ENSG00000232044, ENSG00000232098, ENSG00000232104, ENSG00000232115, ENSG00000232117, ENSG00000232202, ENSG00000232212, ENSG00000232342, ENSG00000232455, ENSG00000232504, ENSG00000232518, ENSG00000232528, ENSG00000232608, ENSG00000232698, ENSG00000232725, ENSG00000232739, ENSG00000232756, ENSG00000232787, ENSG00000232848, ENSG00000232855, ENSG00000232874,
ENSG00000232879, ENSG00000232897, ENSG00000232912, ENSG00000232983, ENSG00000233044, ENSG00000233058, ENSG00000233098, ENSG00000233108, ENSG00000233117, ENSG00000233124, ENSG00000233203, ENSG00000233246, ENSG00000233255, ENSG00000233263, ENSG00000233275, ENSG00000233292, ENSG00000233299, ENSG00000233333, ENSG00000233387, ENSG00000233396, ENSG00000233405, ENSG00000233457, ENSG00000233483, ENSG00000233491, ENSG00000233509,
ENSG00000233529, ENSG00000233547, ENSG00000233639, ENSG00000233643, ENSG00000233664, ENSG00000233684, ENSG00000233695, ENSG00000233720, ENSG00000233723, ENSG00000233797, ENSG00000233805, ENSG00000233806, ENSG00000233821, ENSG00000233825, ENSG00000233847, ENSG00000233854, ENSG00000233858, ENSG00000233860, ENSG00000233868, ENSG00000233871, ENSG00000233891, ENSG00000233937, ENSG00000233975, ENSG00000234076, ENSG00000234142,
ENSG00000234177, ENSG00000234193, ENSG00000234207, ENSG00000234233, ENSG00000234323, ENSG00000234336, ENSG00000234349, ENSG00000234350, ENSG00000234354, ENSG00000234425, ENSG00000234476, ENSG00000234494, ENSG00000234509, ENSG00000234569, ENSG00000234614, ENSG00000234690, ENSG00000234695, ENSG00000234721, ENSG00000234775, ENSG00000234784, ENSG00000234811, ENSG00000234816, ENSG00000234962, ENSG00000234967, ENSG00000235013,
ENSG00000235035, ENSG00000235045, ENSG00000235083, ENSG00000235084, ENSG00000235121, ENSG00000235151, ENSG00000235159, ENSG00000235166, ENSG00000235214, ENSG00000235237, ENSG00000235285, ENSG00000235290, ENSG00000235354, ENSG00000235361, ENSG00000235408, ENSG00000235420, ENSG00000235497, ENSG00000235501, ENSG00000235522, ENSG00000235549, ENSG00000235685, ENSG00000235790, ENSG00000235811, ENSG00000235848, ENSG00000235857,
ENSG00000235910, ENSG00000235911, ENSG00000235924, ENSG00000235944, ENSG00000235959, ENSG00000236021, ENSG00000236053, ENSG00000236056, ENSG00000236068, ENSG00000236200, ENSG00000236255, ENSG00000236269, ENSG00000236318, ENSG00000236347, ENSG00000236352, ENSG00000236386, ENSG00000236420, ENSG00000236514, ENSG00000236527, ENSG00000236591, ENSG00000236617, ENSG00000236658, ENSG00000236750, ENSG00000236751, ENSG00000236797,
ENSG00000236807, ENSG00000236861, ENSG00000236936, ENSG00000237004, ENSG00000237021, ENSG00000237054, ENSG00000237074, ENSG00000237094, ENSG00000237137, ENSG00000237166, ENSG00000237234, ENSG00000237259, ENSG00000237298, ENSG00000237301, ENSG00000237352, ENSG00000237436, ENSG00000237601, ENSG00000237620, ENSG00000237637, ENSG00000237728, ENSG00000237747, ENSG00000237753, ENSG00000237775, ENSG00000237797, ENSG00000237831,
ENSG00000237854, ENSG00000237864, ENSG00000237879, ENSG00000237892, ENSG00000237922, ENSG00000237945, ENSG00000238018, ENSG00000238045, ENSG00000238123, ENSG00000238150, ENSG00000238220, ENSG00000238221, ENSG00000238266, ENSG00000238287, ENSG00000238290, ENSG00000239332, ENSG00000239395, ENSG00000239626, ENSG00000239828, ENSG00000239899, ENSG00000239969, ENSG00000239985, ENSG00000240050, ENSG00000240063, ENSG00000240216,
ENSG00000240429, ENSG00000240454, ENSG00000240708, ENSG00000240751, ENSG00000240759, ENSG00000240790, ENSG00000240875, ENSG00000241057, ENSG00000241143, ENSG00000241146, ENSG00000241286, ENSG00000241305, ENSG00000241690, ENSG00000241738, ENSG00000241767, ENSG00000241907, ENSG00000242073, ENSG00000242147, ENSG00000242154, ENSG00000242162, ENSG00000242267, ENSG00000242337, ENSG00000242602, ENSG00000242759, ENSG00000242770,
ENSG00000242771, ENSG00000242791, ENSG00000242797, ENSG00000242849, ENSG00000242911, ENSG00000243024, ENSG00000243193, ENSG00000243243, ENSG00000243280, ENSG00000243491, ENSG00000243495, ENSG00000243501, ENSG00000243659, ENSG00000243832, ENSG00000243864, ENSG00000244036, ENSG00000244086, ENSG00000244167, ENSG00000244183, ENSG00000244239, ENSG00000244255, ENSG00000244286, ENSG00000244300, ENSG00000244313, ENSG00000244358,
ENSG00000244381, ENSG00000244479, ENSG00000244510, ENSG00000244541, ENSG00000244560, ENSG00000244619, ENSG00000244627, ENSG00000244649, ENSG00000244879, ENSG00000245059, ENSG00000245281, ENSG00000245322, ENSG00000245385, ENSG00000245468, ENSG00000245526, ENSG00000245552, ENSG00000245694, ENSG00000245750, ENSG00000245768, ENSG00000245904, ENSG00000245910, ENSG00000245958, ENSG00000246095, ENSG00000246250, ENSG00000246263,
ENSG00000246334, ENSG00000246560, ENSG00000246877, ENSG00000246889, ENSG00000246982, ENSG00000247199, ENSG00000247324, ENSG00000247373, ENSG00000247844, ENSG00000248092, ENSG00000248101, ENSG00000248117, ENSG00000248121, ENSG00000248128, ENSG00000248156, ENSG00000248235, ENSG00000248275, ENSG00000248288, ENSG00000248334, ENSG00000248343, ENSG00000248458, ENSG00000248461, ENSG00000248503, ENSG00000248538, ENSG00000248539

Factor: FOSL2 (FOS like 2, AP-1 transcription factor subunit)
